microRNA set: TCEB1P18
Species: Homo sapiens
Database: miEAA, NPInter mature

microRNAs (1):
hsa-miR-216a-3p
